microRNA set: SMAD5
Species: Homo sapiens
Database: miEAA, NPInter mature

microRNAs (34):
hsa-miR-384, hsa-miR-877-3p, hsa-miR-518e-3p, hsa-miR-520c-3p, hsa-miR-488-3p, hsa-miR-519a-3p, hsa-miR-130b-3p, hsa-miR-376a-5p, hsa-miR-155-3p, hsa-miR-518d-3p, hsa-miR-7-1-3p, hsa-miR-518f-3p, hsa-miR-551b-3p, hsa-miR-3145-3p, hsa-miR-889-3p, hsa-miR-548c-3p, hsa-miR-548m, hsa-miR-4263, hsa-miR-382-5p, hsa-miR-34b-3p, hsa-miR-101-3p, hsa-miR-526a-5p, hsa-miR-522-3p, hsa-miR-377-3p, hsa-miR-519b-3p,
hsa-miR-337-3p, hsa-miR-7-2-3p, hsa-miR-135b-5p, hsa-miR-523-3p, hsa-miR-519c-3p, hsa-miR-301a-3p, hsa-miR-26b-3p, hsa-miR-301b-3p, hsa-miR-138-2-3p
